# trans-translation

Organism: Escherichia coli K-12
Source: Gene Ontology annotations
Aspect: biological process
Evidence codes: IEA electronic annotation

A translational elongation process in which transfer of a translating ribosome from one mRNA to another RNA template takes place. Trans-translation occurs during tmRNA release of stalled ribosomes.

Genes annotated directly (1):
- smpB (SsrA-binding protein): involved in, IEA

Identifier: GO:0070929
Parent terms: is a translational elongation
